# negative regulation of mitotic cell cycle phase transition

Organism: Homo sapiens
Source: Harmonizome dataset GO Biological Process Annotations 2015
Set type: biological process

Any process that stops, prevents or reduces the frequency, rate or extent of mitotic cell cycle phase transition. (Gene Ontology, GO_1901991)

Genes (138):
- ANAPC1 (anaphase promoting complex subunit 1)
- ANAPC10 (anaphase promoting complex subunit 10)
- ANAPC11 (anaphase promoting complex subunit 11)
- ANAPC2 (anaphase promoting complex subunit 2)
- ANAPC4 (anaphase promoting complex subunit 4)
- ANAPC5 (anaphase promoting complex subunit 5)
- ANAPC7 (anaphase promoting complex subunit 7)
- APC (APC regulator of Wnt signaling pathway)
- ATM (ATM serine/threonine kinase)
- BCL2 (BCL2 apoptosis regulator)
- BRD7 (bromodomain containing 7)
- BUB1 (BUB1 mitotic checkpoint serine/threonine kinase)
- BUB1B (BUB1 mitotic checkpoint serine/threonine kinase B)
- BUB3 (BUB3 mitotic checkpoint protein)
- CASP2 (caspase 2)
- CCND1 (cyclin D1)
- CDC16 (cell division cycle 16)
- CDC20 (cell division cycle 20)
- CDC23 (cell division cycle 23)
- CDC26 (cell division cycle 26)
- CDC27 (cell division cycle 27)
- CDC73 (cell division cycle 73)
- CDK2 (cyclin dependent kinase 2)
- CDKN1A (cyclin dependent kinase inhibitor 1A)
- CDKN1B (cyclin dependent kinase inhibitor 1B)
- CDKN2B (cyclin dependent kinase inhibitor 2B)
- CENPF (centromere protein F)
- CHEK1 (checkpoint kinase 1)
- CLSPN (claspin)
- COP1 (COP1 E3 ubiquitin ligase)
- CRADD (CARD and death domain containing adaptor protein)
- CSNK2A1 (casein kinase 2 alpha 1)
- CSNK2A2 (casein kinase 2 alpha 2)
- CTDSP1 (CTD small phosphatase 1)
- CTDSP2 (CTD small phosphatase 2)
- CTDSPL (CTD small phosphatase like)
- DACT1 (dishevelled binding antagonist of beta catenin 1)
- E2F7 (E2F transcription factor 7)
- EZH2 (enhancer of zeste 2 polycomb repressive complex 2 subunit)
- FBXO31 (F-box protein 31)
- FBXO7 (F-box protein 7)
- FHL1 (four and a half LIM domains 1)
- GIGYF2 (GRB10 interacting GYF protein 2)
- GML (glycosylphosphatidylinositol anchored molecule like)
- GTSE1 (G2 and S-phase expressed 1)
- HASPIN (histone H3 associated protein kinase)
- HUS1 (HUS1 checkpoint clamp component)
- HUS1B (HUS1 checkpoint clamp component B)
- JADE1 (jade family PHD finger 1)
- KANK2 (KN motif and ankyrin repeat domains 2)
- KLHL22 (kelch like family member 22)
- MAD1L1 (mitotic arrest deficient 1 like 1)
- MAD2L1 (mitotic arrest deficient 2 like 1)
- MAD2L2 (mitotic arrest deficient 2 like 2)
- MDM2 (MDM2 proto-oncogene)
- MUC1 (mucin 1, cell surface associated)
- MYO16 (myosin XVI)
- NACC2 (NACC family member 2)
- NAE1 (NEDD8 activating enzyme E1 subunit 1)
- PIDD1 (p53-induced death domain protein 1)
- PKD2 (polycystin 2, transient receptor potential cation channel)
- PLK1 (polo like kinase 1)
- PML (PML nuclear body scaffold)
- PRKDC (protein kinase, DNA-activated, catalytic subunit)
- PRMT2 (protein arginine methyltransferase 2)
- PSMA1 (proteasome 20S subunit alpha 1)
- PSMA2 (proteasome 20S subunit alpha 2)
- PSMA3 (proteasome 20S subunit alpha 3)
- PSMA4 (proteasome 20S subunit alpha 4)
- PSMA5 (proteasome 20S subunit alpha 5)
- PSMA6 (proteasome 20S subunit alpha 6)
- PSMA7 (proteasome 20S subunit alpha 7)
- PSMA8 (proteasome 20S subunit alpha 8)
- PSMB1 (proteasome 20S subunit beta 1)
- PSMB10 (proteasome 20S subunit beta 10)
- PSMB11 (proteasome subunit beta 11)
- PSMB2 (proteasome 20S subunit beta 2)
- PSMB3 (proteasome 20S subunit beta 3)
- PSMB4 (proteasome 20S subunit beta 4)
- PSMB5 (proteasome 20S subunit beta 5)
- PSMB6 (proteasome 20S subunit beta 6)
- PSMB7 (proteasome 20S subunit beta 7)
- PSMB8 (proteasome 20S subunit beta 8)
- PSMB9 (proteasome 20S subunit beta 9)
- PSMC1 (proteasome 26S subunit, ATPase 1)
- PSMC2 (proteasome 26S subunit, ATPase 2)
- PSMC3 (proteasome 26S subunit, ATPase 3)
- PSMC4 (proteasome 26S subunit, ATPase 4)
- PSMC5 (proteasome 26S subunit, ATPase 5)
- PSMC6 (proteasome 26S subunit, ATPase 6)
- PSMD1 (proteasome 26S subunit, non-ATPase 1)
- PSMD10 (proteasome 26S subunit, non-ATPase 10)
- PSMD11 (proteasome 26S subunit, non-ATPase 11)
- PSMD12 (proteasome 26S subunit, non-ATPase 12)
- PSMD13 (proteasome 26S subunit, non-ATPase 13)
- PSMD14 (proteasome 26S subunit, non-ATPase 14)
- PSMD2 (proteasome 26S subunit ubiquitin receptor, non-ATPase 2)
- PSMD3 (proteasome 26S subunit, non-ATPase 3)
- PSMD4 (proteasome 26S subunit ubiquitin receptor, non-ATPase 4)
- PSMD5 (proteasome 26S subunit, non-ATPase 5)
- PSMD6 (proteasome 26S subunit, non-ATPase 6)
- PSMD7 (proteasome 26S subunit, non-ATPase 7)
- PSMD8 (proteasome 26S subunit, non-ATPase 8)
- PSMD9 (proteasome 26S subunit, non-ATPase 9)
- PSME1 (proteasome activator subunit 1)
- PSME2 (proteasome activator subunit 2)
- PSME3 (proteasome activator subunit 3)
- PSME4 (proteasome activator subunit 4)
- PSMF1 (proteasome inhibitor subunit 1)
- PSMG2 (proteasome assembly chaperone 2)
- PTEN (phosphatase and tensin homolog)
- RB1 (RB transcriptional corepressor 1)
- RFWD3 (ring finger and WD repeat domain 3)
- RGCC (regulator of cell cycle)
- RPA2 (replication protein A2)
- RPS27A (ribosomal protein S27a)
- RPS27L (ribosomal protein S27 like)
- SLFN11 (schlafen family member 11)
- SMARCA4 (SWI/SNF related BAF chromatin remodeling complex subunit ATPase 4)
- SOX4 (SRY-box transcription factor 4)
- STIL (STIL centriolar assembly protein)
- TEX14 (testis expressed 14, intercellular bridge forming factor)
- TICRR (TOPBP1 interacting checkpoint and replication regulator)
- TP53 (tumor protein p53)
- TP63 (tumor protein p63)
- TP73 (tumor protein p73)
- TPR (translocated promoter region, nuclear basket protein)
- TRIAP1 (TP53 regulated inhibitor of apoptosis 1)
- TTK (TTK protein kinase)
- UBA52 (ubiquitin A-52 residue ribosomal protein fusion product 1)
- UBB (ubiquitin B)
- UBC (ubiquitin C)
- UBE2C (ubiquitin conjugating enzyme E2 C)
- UBE2D1 (ubiquitin conjugating enzyme E2 D1)
- UBE2E1 (ubiquitin conjugating enzyme E2 E1)
- USP47 (ubiquitin specific peptidase 47)
- ZNF207 (zinc finger protein 207)
- ZNF655 (zinc finger protein 655)

Link: http://amigo.geneontology.org/amigo/term/GO:1901991
